# PMC8724844-bt-30-1-98-supple2.xlsx-Hallmark pathways-MYC MYC

Organism: Homo sapiens
Source: Enrichr library Rummagene transcription factors
Set type: gene sets mined from supplementary tables of open-access papers
Resource: https://rummagene.com/

Genes (40):
- ABCA1 (ATP binding cassette subfamily A member 1)
- ABCA4 (ATP binding cassette subfamily A member 4)
- ABCB6 (ATP binding cassette subfamily B member 6 (LAN blood group))
- ACOX2 (acyl-CoA oxidase 2)
- AK1 (adenylate kinase 1)
- AKAP12 (A-kinase anchoring protein 12)
- ALDH3A1 (aldehyde dehydrogenase 3 family member A1)
- BID (BH3 interacting domain death agonist)
- CASP8 (caspase 8)
- CBX8 (chromobox 8)
- CD36 (CD36 molecule (CD36 blood group))
- CD40LG (CD40 ligand)
- CDCA3 (cell division cycle associated 3)
- COL11A1 (collagen type XI alpha 1 chain)
- DOCK9 (dedicator of cytokinesis 9)
- GMCL1 (germ cell-less 1, spermatogenesis associated)
- GMCL2 (germ cell-less 2, spermatogenesis associated)
- GPR18 (G protein-coupled receptor 18)
- HRAS (HRas proto-oncogene, GTPase)
- HSD11B2 (hydroxysteroid 11-beta dehydrogenase 2)
- HSPB2 (heat shock protein family B (small) member 2)
- HYCC2 (hyccin PI4KA lipid kinase complex subunit 2)
- IGFBP1 (insulin like growth factor binding protein 1)
- IL17RB (interleukin 17 receptor B)
- KIF20B (kinesin family member 20B)
- LEP (leptin)
- MMP2 (matrix metallopeptidase 2)
- MMP3 (matrix metallopeptidase 3)
- NHERF1 (NHERF family PDZ scaffold protein 1)
- NOD1 (nucleotide binding oligomerization domain containing 1)
- PSMA7 (proteasome 20S subunit alpha 7)
- RHOB (ras homolog family member B)
- SHC1 (SHC adaptor protein 1)
- SLC25A3 (solute carrier family 25 member 3)
- SNAP23 (synaptosome associated protein 23)
- SOS1 (SOS Ras/Rac guanine nucleotide exchange factor 1)
- STAB1 (stabilin 1)
- STC2 (stanniocalcin 2)
- TIPARP (TCDD inducible poly(ADP-ribose) polymerase)
- VCAN (versican)

Study: PMC8724844
